microRNA set: IL-5 Signaling Pathway
Species: Homo sapiens
Database: miEAA, miRPathDB WikiPathways mature

microRNAs (90):
hsa-miR-200a-3p, hsa-miR-34c-5p, hsa-miR-99b-3p, hsa-miR-424-5p, hsa-miR-4731-3p, hsa-miR-425-5p, hsa-miR-449a, hsa-miR-429, hsa-miR-143-3p, hsa-miR-4689, hsa-miR-34a-5p, hsa-miR-23a-3p, hsa-miR-139-5p, hsa-miR-378a-3p, hsa-miR-23b-3p, hsa-miR-124-5p, hsa-miR-15a-5p, hsa-miR-451a, hsa-miR-21-5p, hsa-miR-125a-5p, hsa-miR-148a-3p, hsa-miR-708-5p, hsa-miR-96-5p, hsa-miR-30c-5p, hsa-miR-3157-3p,
hsa-miR-126-3p, hsa-miR-323a-3p, hsa-miR-497-5p, hsa-miR-744-5p, hsa-miR-4675, hsa-miR-4312, hsa-miR-4328, hsa-miR-433-3p, hsa-miR-135a-5p, hsa-miR-155-5p, hsa-miR-182-5p, hsa-miR-3157-5p, hsa-miR-221-3p, hsa-miR-7-5p, hsa-miR-4643, hsa-miR-181a-5p, hsa-miR-4789-3p, hsa-miR-5581-3p, hsa-miR-15b-5p, hsa-miR-5089-3p, hsa-miR-9-3p, hsa-miR-3927-5p, hsa-miR-487b-3p, hsa-miR-203a-3p, hsa-miR-29b-3p,
hsa-miR-196b-3p, hsa-miR-371b-3p, hsa-miR-4801, hsa-miR-195-5p, hsa-miR-6503-5p, hsa-miR-146a-5p, hsa-miR-29a-3p, hsa-miR-101-3p, hsa-miR-376c-3p, hsa-miR-4741, hsa-miR-216b-5p, hsa-miR-4789-5p, hsa-miR-16-5p, hsa-miR-4275, hsa-miR-365a-3p, hsa-miR-34a-3p, hsa-miR-4527, hsa-miR-550a-3p, hsa-miR-184, hsa-miR-487a-3p, hsa-miR-224-5p, hsa-miR-200c-3p, hsa-miR-182-3p, hsa-miR-222-3p, hsa-miR-4691-3p,
hsa-miR-125b-5p, hsa-miR-200b-3p, hsa-miR-6813-5p, hsa-miR-448, hsa-miR-145-5p, hsa-miR-223-3p, hsa-let-7a-5p, hsa-miR-494-3p, hsa-miR-33b-5p, hsa-miR-196b-5p, hsa-miR-27a-3p, hsa-miR-206, hsa-miR-19a-3p, hsa-miR-4804-3p, hsa-miR-4720-3p
